microRNA set: mir-3937
Organism: Homo sapiens
Source: miEAA, miRBase Family precursor

microRNAs (1):
- hsa-mir-3937
